Organism: Xenopus tropicalis
Source: Gene Ontology annotations
Aspect: biological process
Evidence codes: IBA biological aspect of ancestor

Genes annotated directly (3):
- slc17a6 (solute carrier family 17 member 6): involved in, IBA
- slc17a7 (solute carrier family 17 (vesicular glutamate transporter), member 7): involved in, IBA
- slc17a8 (solute carrier family 17 (vesicular glutamate transporter), member 8): involved in, IBA

Further genes annotated to more specific terms (8):
- LOC101732756
- slc18a1 (solute carrier family 18 member A1)
- slc18a1.3 (solute carrier family 18 member A1 gene 3)
- slc18a1.4 (solute carrier family 18 member A1 gene 4)
- slc18a1.5 (solute carrier family 18 member A1 gene 5)
- slc18a1.7 (solute carrier family 18 member A1 gene 7)
- slc18a1.8 (solute carrier family 18 member A1 gene 8)
- slc18a2 (solute carrier family 18 member A2)

GO term: neurotransmitter loading into synaptic vesicle
The active transport of neurotransmitters into a synaptic vesicle. This import is fuelled by an electrochemical gradient across the vesicle membrane, established by the action of proton pumps.
Identifier: GO:0098700
Synonyms: neurotransmitter import into synaptic vesicle; neurotransmitter uptake into synaptic vesicle; synaptic vesicle neurotransmitter loading
Parent terms: is a neurotransmitter transport; is a establishment of localization in cell; part of synaptic vesicle cycle
Child terms with annotated genes: aminergic neurotransmitter loading into synaptic vesicle (8)
